Organism: Xenopus tropicalis
Source: Gene Ontology annotations (part 2 of 2)
Aspect: cellular component
Further genes annotated only to more specific terms: 467
Evidence codes: IBA biological aspect of ancestor; IDA direct assay; IEA electronic annotation; ISS sequence or structural similarity; TAS traceable author statement

Genes annotated directly: located in, IEA | is active in, IBA, continued:
mlnr, mme, mpz, mpzl1, mpzl2, mpzl3, mrap2, mras, msn, mtnr1a, mtnr1al, musk, nalcn, ncam1, ncam2, ncstn, nectin1, nectin4, negr1, neurl1, nf2, nfasc, ngfr, nlgn3, nmur1,
nmur2, nostrin, notch1, nox1, nox4, npbwr1, npffr2, nphs2, npr2, npsr1, nptn, npy1r, npy2r, npy4r, npy5r, nradd, nras, nrcam, nrn1, nrn1l, ntm, ntrk1, ntrk2, ntrk3, ntsr1,
ntsr2, opcml, opn3, opn4, opn5, oprd1, oprk1, oprl1, oprm1, or10bl2, or10bn1b, or10bq1, or10g2, or11an13c, or11an13d, or11an13e, or11an13g, or11an13h, or11an14, or11an15, or11an16b, or11an17, or11an17b, or11an18, or11an19,
or11h4, or11l1, or12d3, or12n1, or13aq1g, or13ar1, or13ar3, or13ar4, or13ar5, or13as1, or13au2, or13c2, or13c5, or15a1f, or15a2, or15a4, or15e1ac, or15e1d, or15e1n, or15e1p, or15e1w, or15f2, or15h1i, or15h1k, or15h3,
or15i1, or16h2b, or16h2c, or1ax2b, or1s1, or2bd1, or2t2, or2t27, or2t4, or31a1, or31a1b, or31a1d, or51ao2, or52ak1a, or52d1, or52k1, or52l1l, or52p1l, or55f3, or55f3b, or55h1, or5ap2, or5ar11b, or5ar17b, or5ar27b,
or5ar31, or5ar32, or5ar35d, or5ar36, or5ar54, or5ar7, or5au1, or5b12, or5dd1d, or5dd2, or5dd2b, or5dd3, or5dk1, or5do10, or5do10b, or5do4f, or5do5, or5do5f, or5f1l1, or5f1l1.2, or5f1l1.3, or5f1l2, or5i1, or5m8, or6c3,
or6t1, or7c1, or8a1, or8g1, or8u9, osbpl3, osbpl6, otop1, otop1.2, otop2, oxtr, p2rx1, p2rx2, p2rx4, p2rx5, p2rx6, p2rx7, p2rx7.2, p2ry1, p2ry10, p2ry11, p2ry12, p2ry13, p2ry14, p2ry4,
p2ry8, pacsin1, pacsin3, pag1, pals1, panx1, panx2, panx3, pcdh1, pcdh10, pcdh11x, pcdh12, pcdh15, pcdh17, pcdh18, pcdh19, pcdh20, pcdh7, pcdh8, pcdh8.2, pcdh8l, pcdh9, pcdha13, pcdhac2, pcdhga11,
pcdhgc4, pdgfra, pdgfrb, pi4ka, pik3c2a, pik3cg, pip4k2a, pkd1, pkp1, plekha1, plekha2, plp1, plpp2, plppr2, plppr4, plppr5, plxna1, plxna2, plxna4, plxnb1, plxnb2, plxnb3, plxnd1, pmp22, pram1,
prex1, prnp, prokr1, prokr1l, pstpip1, ptafr, ptgdr, ptger1, ptger2, ptger3, ptger4, ptgfr, ptgir, pth1r, pth2r, pxk, qrfpr, qrfprl2, rab13, rab23, rab35, rab35l, rab3b, rab3c, rab3d,
rala, ralb, ralgps1, rap1b, raph1, rasgrp1, rasgrp2, rdx, reck, rell1, rem2, ret, rffl, rgma, rgmb, rhag, rhagl, rhcg, rhd, rhoa, rhoa.2, rhob, rhoc, rhof, rhoh,
rhoj, rhoq, rhou, rhov, rit1, rnd1, rnf34, rnf43, ror1, ror2, rras, rras2, rtn4rl1, rtn4rl2, rxfp1, rxfp2, s1pr2, s1pr3, s1pr4, s1pr5, scara5, scnn1a, scnn1d, sctr, sdcbp,
sdcbp2, sdk2, sema4a, sema4d, sema6a, sema6b, skap1, slc10a1, slc10a4, slc10a7, slc16a13, slc16a14, slc16a9, slc19a1, slc19a2, slc19a3.2, slc19a3.3, slc19a3.4, slc1a3, slc1a5, slc24a1, slc24a4, slc27a2, slc27a3, slc27a6,
slc28a1, slc28a3, slc2a1, slc2a11, slc2a11.2, slc2a11l2, slc2a3, slc2a4, slc2a5, slc30a3, slc30a8, slc35g1, slc39a6, slc41a2, slc43a1, slc43a2, slc44a4, slc4a10, slc4a2, slc4a3, slc4a7, slc4a8, slc4a9, slc52a1, slc52a3,
slc5a2, slc5a5, slc5a6, slc6a12, slc6a15, slc6a2, slc6a20, slc6a3, slc6a4, slc6a6, slc6a9, slc7a1, slc7a10, slc7a11, slc7a13, slc7a2, slc7a2.2, slc7a3, slc7a5, slc7a6, slc7a7, slc9a1, slc9a2l, slc9a4, slc9a5,
slc9a6, slc9a7, slc9a9, smo, snap25, sned1, spred3, sptbn1, src, sstr1, sstr2, sstr3, sstr4, sstr5, stom, stoml1, stoml3, stoml4, stra6, stra6l, stra6l.3, stx1a, stx3, stxbp5, stxbp5l,
sucnr1, syk, sytl1, sytl2, taar1, taar3, tacr1, tacr3, tamalin, tas1r1, tbxa2r, tek, tenm1, tenm3, tenm4, tgfbr1, tgfbr2, tgfbr3, thsd7a, thsd7b, tie1, tirap, tjp1, tjp2, tjp3,
tln1, tln2, tlr3, tmc1, tmc2l, tmc3, tmc4, tmc5, tmc6, tmc7, tmc8, tmem204, tmem266, tmem81, trhr, trhr2, trpc1, trpc3, trpc4, trpc5, trpc6, trpm1, trpm2, trpm2l, trpm6,
trpm7, trpv2, trpv3, trpv4, trpv4l, trpv4l.2, trpv4l.3, trpv5, trpv6, tshr, tspan12, tspan14, tspan15, tspan17, tspan33, tspan5, tspan8, ttc7a, ttc7b, ttyh3, tyro3, unc5a, unc5b, unc5c, unc5d,
utrn, uts2r, uts2rl, uts2rl2, uts2rl3, v2ra26, vapa, vasp, veph1, vipr1, vn1r1, vn2r1, XB5844514, XB5876791, XB5892783, XB5944457, XB5946328, XB985134, XB991396, XB996286, xkr4, xkr6, xkr8, xv2r1, yes1,
zap70, zdhhc5, zng1a

Genes annotated directly: located in, ISS; IEA (26):
- fzd7 (frizzled class receptor 7)
- dvl2 (dishevelled segment polarity protein 2)
- slc39a9 (solute carrier family 39 member 9)
- ccdc25 (coiled-coil domain containing 25)
- stk10 (serine/threonine kinase 10)
- tmem87b (transmembrane protein 87B)
- dcun1d3 (DCN1, defective in cullin neddylation 1, domain containing 3)
- abcb6 (ATP binding cassette subfamily B member 6 (LAN blood group))
- wdr1 (WD repeat domain 1)
- trarg1 (trafficking regulator of GLUT4 (SLC2A4) 1)
- lysmd3 (LysM, putative peptidoglycan-binding, domain containing 3)
- lrrc8e (leucine rich repeat containing 8 VRAC subunit E)
- aplnr (apelin receptor)
- prkca (protein kinase C, alpha)
- frmd8 (FERM domain containing 8)
- psen1 (presenilin 1)
- pacc1 (proton activated chloride channel 1)
- tmem120a (transmembrane protein 120A)
- cxcr4 (C-X-C motif chemokine receptor 4)
- tmem147 (transmembrane protein 147)
- flrt3 (fibronectin leucine rich transmembrane protein 3)
- sephs1 (selenophosphate synthetase 1)
- cdk14 (cyclin-dependent kinase 14)
- myof (myoferlin, gene 1)
- adi1 (acireductone dioxygenase 1)
- slc44a5 (solute carrier family 44 member 5)

Genes annotated directly: located in, ISS (11):
actb, actg1, cadm2, flcn, mapre1, mtmr1, popdc1, ric8a, shroom2, tmem151b, tmem97

Genes annotated directly: located in, ISS; IEA | is active in, IBA (27):
- amer2
- c2cd5 (C2 calcium-dependent domain containing 5)
- ccnyl1 (cyclin Y like 1)
- cdc42se2 (CDC42 small effector 2)
- lamp5
- lgr4 (leucine-rich repeat containing G protein-coupled receptor 4)
- lgr5 (leucine-rich repeat containing G protein-coupled receptor 5)
- mfsd2a (major facilitator superfamily domain containing 2A)
- mfsd2b (major facilitator superfamily domain-containing protein 2b)
- pi4k2a (phosphatidylinositol 4-kinase type 2 alpha)
- pi4k2b (phosphatidylinositol 4-kinase type 2 beta)
- plppr1 (phospholipid phosphatase related 1)
- slc16a12 (solute carrier family 16 member 12)
- slc20a1 (solute carrier family 20 member 1)
- slc20a2 (solute carrier family 20 (phosphate transporter), member 2)
- slc38a2 (solute carrier family 38 member 2)
- slc38a6 (solute carrier family 38 member 6)
- slc39a11 (solute carrier family 39 member 11)
- tesc (tescalcin)
- tmem150a (transmembrane protein 150A)
- tmem150b (transmembrane protein 150B)
- trabd2b (Trab domain containing 2B)
- ttyh1 (tweety family member 1)
- ttyh2 (tweety family member 2)
- vangl2 (VANGL planar cell polarity protein 2)
- xpr1 (xenotropic and polytropic retrovirus receptor 1)
- znrf3 (zinc and ring finger 3)

Genes annotated directly: is active in, IBA (1506):
abcc10, abcc4, abcg2, abcg5, abcg8, abhd13, abhd17a, abhd17c, abl1, abl2, acap3, acbd6, ace, acsl3, acsl4, actn1, actn2, actn3, actn4, acvr1, acvr1c, acvr2b, acvrl1, adam10, adam17,
adam21, adam28, adam28.2, adam28.3, adam28.4, adam9, adam9.2, adap1, adap1l, adap2, adgra1, adgra3, adgrd1, adgrd2, adgrf3, adgrf4, adgrg1, adgrg2, adgrg4, adipor1, adipor2, afdn, aga, agk, agtrap,
ajm1, aldh3b1, amhr2, amot, amotl1, amotl2, amph, ankh, ankrd27, anks4b, ano10, ano10l, ano8, antxr1, anxa1, anxa1.2, anxa1.3, anxa10, anxa11, anxa2, anxa3, anxa4, anxa5, anxa6, anxa7,
anxa9, aoc1, aoc2, aoc3, apba1, apba2, apba3, aplp1, aqp1, aqp11, aqp12a, aqp2, aqp2l, aqp5, aqp8, arc, arf1, arf11l.2, arf3, arf4, arf6, arf6.2, arhgap12, arhgap15, arhgap17,
arhgap27, arhgap44, arhgap9, arhgef18, arhgef39, arl11, arl11l, arl14, arrdc2, arrdc4, arvcf, asap1, asap2, asap3, asb12.2, asic5, atp10a, atp10b, atp10d, atp11b, atp2c1, atp2c2, atp6v0a1, atp6v0a2, atp6v0a4,
atp6v1b1, atp6v1b2, atp7a, atp7b, atp8b3, atp8b4, atp9a, atp9b, axin2, bace2, baiap3, bcam, bche, bchel, bin1, bin2, blk, braf, bst1, btk, c3ar1, ca12, ca14, ca2, ca4,
ca9, cacna1d, cadm1, calhm1, calhm2, calhm3, calhm4, calhm5, calhm6, cbarp, cblc, ccdc141, ccny, cd180, cd2ap, cd302, cd37, cd53, cd63l, cd81, cd82, cd99, cdc42ep1, cdc42ep2, cdc42ep3,
cdc42ep4, cdc42ep5, cep192, cerk, cerkl, cerkl2, cfap95, chad, chadl, chic2, chl1, chrna4, chrna5, chrna7, chrna9, chrnb1, chrnb2, chrnb3, chrne, chrng, clca1, clca1.2, clca1.3, clca2, clca4,
clcn1, clcn2, clcn4, clcnkb, cldn12, clec19a, clint1, clta, cltb, cmklr1, cnga1, cnga2, cnga3, cnga4, cngb1, cngb3, cnksr2, cnrip1, cnst, cntnap1, cntnap2, cntnap4, cntnap5, cobl, coro1a,
coro1c, coro2a, coro2b, coro6, coro7, cp, cpne4, cpne5, cpne8, cpne9, crb2, crtam, csf1r, csk, csnk1g2, csnk1g3, ctnnd1, ctnnd2, cupin1, cupin1.2, cyth4, dapp1, dcbld1, dcbld2, dcc,
dcn, dedd2, depdc5, deptor, deptorl, dgka, dgkb, dlk1, dll1, dll3, dll4, dmtn, dnm2, dnm3, dock1, dock2, dock3, dock5, dpep1, dpep2, dpp4, dtnbp1, duox1, duox2, ece2,
ecel1, eda2r, edar, edil3, eepd1, efna1, efnb1, egf, egflam, ehbp1, ehbp1l1, ehd1, elfn1, elmo1, emp2, enah, entpd1, entpd2, entpd3, epb41, epb41l1, epb41l2, epb41l3, ephb2, epn2,
epn3, eps15, eps8, eps8l1, eps8l2, eps8l3, erbb2, erbb3, esam, evl, f3, f5, f8, fam171a1, fam98b, fap, fcho1, fcho2, fes, ffar4, fgfrl1, flot1, flot2, flt3, fndc4,
folr1, fpr3, frk, frmpd1, fyn, fzd3, gabra1, gabra2, gabra3, gabra5, gabra6, gabrb1, gabrb2, gabrb3, gabrd, gabrg2, gabrg3, gabrp, gabrr1, gabrr3, galr2, galr3, garnl3, gas7, gde1,
gdpd2, gdpd5, gem, ggt1, ggt5, ggt7, glrb, gp5, gpm6b, gpnmb, gpr141, gpr143, gpr143l, gpr150, gpr157, gpr160, gpr17, gpr183, gpr39, gpr88, gprc5a, gprc5b, gprc5cl1, gprc5cl2, gprin1,
gprin2, gramd1a, gramd1b, gramd1c, grap, grap2, grb14, grb2, greb1, gria1, gria2, gria3, gria4, grid1, grid2, grik1, grik2, grik3, grik4, grik5, grik5l, grin2a, grin2b, grin2c, grin2d,
grm1, gsg1l, gucy2d, gucy2f, gucy2g, has-rs, has1, hcar1, hcar2, hck, hcls1, hephl1, hmcn2, hmox1, hmox2, homer1, homer2, homer3, hpn, hsp70, hsp90aa1, hsp90ab1, hspa13, hspa1a, hspa1b,
hspa1l, hspa2, hspa8, htr3a, htr3b, icam5, ifitm1, ifitm10, ifitm3, ifitm5, ifnar1, ifnar2, ifngr2, ifngr2.2, ifnlr1, igf2r, iglon5, igsf21, il10ra, il10rb, il17rd, il18r1, il18rap, il1r1, il1r2,
il1rap, il1rapl2, il20ra, il20rb, il22ra1, il23r, inhbc, inpp5j, inpp5k, irak1, irak2, irak4, irs2, irs4, itfg1, itk, itpr1, itpr2, itpr3, kcmf1, kcnh1, kcnh4, kcnh5, kcnj11, kcnj12,
kcnj14, kcnj16, kcnj22, kcnj3, kcnj4, kcnj5, kcnj6, kcnj8, kcnk15, kcnk18, kcnk3, kcnk5, kcnn1, kcnn2, kcnn3, kcnn4, kremen2, ksr2, lama2, lama4, lamp3, lhfpl3, lhfpl4, lim2, lima1,
limd2, lingo1, lingo2, lingo4, llgl1, llgl2, lmbr1, LOC100144286, LOC100145470, LOC100485078, LOC100485083, LOC100485132, LOC100485192, LOC100485358, LOC100485541, LOC100485695, LOC100485726, LOC100485872, LOC100485902, LOC100485927, LOC100486026, LOC100486048, LOC100486100, LOC100486140, LOC100486148,
LOC100486156, LOC100486431, LOC100486484, LOC100486623, LOC100486640, LOC100486691, LOC100486940, LOC100486975, LOC100487275, LOC100487329, LOC100487782, LOC100487834, LOC100487973, LOC100488070, LOC100488346, LOC100488539, LOC100488704, LOC100489019, LOC100489056, LOC100489081, LOC100489149, LOC100489177, LOC100489234, LOC100489435, LOC100489493,
LOC100489771, LOC100489938, LOC100490037, LOC100490278, LOC100490322, LOC100490381, LOC100490494, LOC100490612, LOC100490720, LOC100490739, LOC100490793, LOC100490840, LOC100490939, LOC100490946, LOC100491053, LOC100491119, LOC100491133, LOC100491161, LOC100491170, LOC100491288, LOC100491289, LOC100491305, LOC100491339, LOC100491382, LOC100491388,
LOC100491417, LOC100491469, LOC100491612, LOC100491693, LOC100491722, LOC100491783, LOC100491787, LOC100491788, LOC100491799, LOC100491830, LOC100492011, LOC100492027, LOC100492198, LOC100492237, LOC100492274, LOC100492282, LOC100492335, LOC100492592, LOC100492663, LOC100492689, LOC100492797, LOC100492899, LOC100493003, LOC100493187, LOC100493356,
LOC100493418, LOC100493453, LOC100493517, LOC100493565, LOC100493583, LOC100493626, LOC100493684, LOC100493708, LOC100493846, LOC100494266, LOC100494295, LOC100494323, LOC100494661, LOC100494743, LOC100494756, LOC100494783, LOC100494882, LOC100494903, LOC100494911, LOC100495085, LOC100495222, LOC100495326, LOC100495333, LOC100495541, LOC100495962,
LOC100496160, LOC100496171, LOC100496215, LOC100496232, LOC100496280, LOC100496364, LOC100496398, LOC100496538, LOC100496629, LOC100496635, LOC100496654, LOC100496796, LOC100497076, LOC100497081, LOC100497240, LOC100497305, LOC100497338, LOC100497434, LOC100497451, LOC100497775, LOC100497855, LOC100497872, LOC100497953, LOC100497987, LOC100498054,
LOC100498180, LOC100498358, LOC100498409, LOC100498493, LOC100498521, LOC101730220, LOC101730256, LOC101730267, LOC101730277, LOC101730295, LOC101730384, LOC101730534, LOC101730610, LOC101730651, LOC101731097, LOC101731098, LOC101731163, LOC101731224, LOC101731449, LOC101731452, LOC101731470, LOC101731498, LOC101731523, LOC101731551, LOC101731603,
LOC101731654, LOC101731658, LOC101731754, LOC101731824, LOC101731906, LOC101731944, LOC101731992, LOC101731998, LOC101732036, LOC101732071, LOC101732140, LOC101732366, LOC101732477, LOC101732684, LOC101732718, LOC101732835, LOC101732877, LOC101732890, LOC101732933, LOC101732945, LOC101732960, LOC101732976, LOC101733045, LOC101733075, LOC101733090,
LOC101733172, LOC101733358, LOC101733369, LOC101733408, LOC101733498, LOC101733670, LOC101733686, LOC101733694, LOC101733830, LOC101733857, LOC101733925, LOC101733947, LOC101733957, LOC101733960, LOC101733979, LOC101734017, LOC101734126, LOC101734359, LOC101734540, LOC101734811, LOC101734973, LOC101734975, LOC101735091, LOC101735092, LOC101735172,
LOC101735178, LOC101735190, LOC101735240, LOC101735260, LOC101735291, LOC105945164, LOC105945181, LOC105945325, LOC105945344, LOC105945346, LOC105945348, LOC105945395, LOC105945398, LOC105945400, LOC105945565, LOC105945566, LOC105945567, LOC105945568, LOC105945571, LOC105945665, LOC105945708, LOC105946314, LOC105946363, LOC105946392, LOC105946865,
LOC105947015, LOC105947090, LOC105947814, LOC105947815, LOC105947862, LOC105947864, LOC105947908, LOC105948083, LOC105948101, LOC105948131, LOC105948380, LOC105948384, LOC108644500, LOC108644787, LOC108645659, LOC108645667, LOC108645668, LOC108645842, LOC108646195, LOC108646245, LOC108646263, LOC108646265, LOC108646266, LOC108646269, LOC108648058,
LOC108648060, LOC108648065, LOC108648073, LOC108648074, LOC108648117, LOC108648285, LOC108648286, LOC108648288, LOC108648388, LOC108648794, LOC108648797, LOC108648818, LOC108648841, LOC116406445, LOC116406464, LOC116406730, LOC116406787, LOC116406804, LOC116406805, LOC116406806, LOC116406807, LOC116406808, LOC116406809, LOC116406810, LOC116406811,
LOC116406812, LOC116406815, LOC116406816, LOC116406824, LOC116406830, LOC116406832, LOC116406837, LOC116406838, LOC116406839, LOC116406841, LOC116406842, LOC116406843, LOC116406844, LOC116407662, LOC116407668, LOC116407722, LOC116407775, LOC116407777, LOC116407778, LOC116407779, LOC116407782, LOC116407787, LOC116407788, LOC116407789, LOC116407790,
LOC116407791, LOC116407792, LOC116407793, LOC116407795, LOC116407796, LOC116407797, LOC116407798, LOC116407801, LOC116407834, LOC116407925, LOC116407926, LOC116407993, LOC116407997, LOC116408029, LOC116408072, LOC116408331, LOC116408333, LOC116408371, LOC116408380, LOC116408381, LOC116408388, LOC116408406, LOC116408617, LOC116408618, LOC116408619,
LOC116408626, LOC116408678, LOC116408718, LOC116408719, LOC116408720, LOC116408811, LOC116408821, LOC116408926, LOC116409494, LOC116409544, LOC116409545, LOC116409546, LOC116409547, LOC116409548, LOC116409549, LOC116409550, LOC116409552, LOC116409553, LOC116409554, LOC116409555, LOC116409556, LOC116409559, LOC116409560, LOC116409584, LOC116409585,
LOC116409587, LOC116409593, LOC116409599, LOC116409624, LOC116409625, LOC116409626, LOC116409628, LOC116409631, LOC116409632, LOC116409633, LOC116409635, LOC116409636, LOC116409637, LOC116409638, LOC116409639, LOC116409642, LOC116409643, LOC116409644, LOC116409645, LOC116409646, LOC116409647, LOC116409648, LOC116409649, LOC116409658, LOC116409852,
LOC116410223, LOC116410311, LOC116410319, LOC116410385, LOC116410948, LOC116411002, LOC116411006, LOC116411024, LOC116411025, LOC116411083, LOC116411093, LOC116411522, LOC116411739, LOC116411742, LOC116411743, LOC116412101, LOC116412138, LOC116412139, LOC116412140, LOC116412141, LOC116412142, LOC116412144, LOC116412147, LOC116412150, LOC116412151,
LOC116412161, LOC116412165, LOC116412166, LOC116412167, LOC116412168, LOC116412169, LOC116412170, LOC116412171, LOC116412172, LOC116412175, LOC116412176, LOC116412177, LOC116412179, LOC116412185, LOC116412231, LOC116412258, LOC116412268, LOC116412269, LOC116412276, LOC116412339, LOC116412342, LOC116412343, LOC116412344, LOC116412345, LOC116412368,
LOC116412369, LOC116412375, LOC116412382, LOC116412385, LOC116412386, LOC116412387, LOC116412389, LOC116412390, LOC116412391, LOC116412401, LOC116412424, LOC116412429, LOC116412610, LOC548809, LOC595077, LOC733735, lpar4, lpar4l, lpar6, lrp10, lrp12, lrp3, lrpap1, lrrc15, lrrc17,
lrrc19, lrrc24, lrrc3, lrrc3b, lrrc3c, lrrc4, lrrc4b, lrrc4c, lrrc70, lrrn1l, lrrtm1, lrrtm3, lrrtm4, lsr, ly75, lyl1, mag, marcks, mas1l, matk, mcam, met, mfge8, mfsd12, mfsd6,
minar1, mlc1, mmel1, mmgt1, mmp14, mmp16, mmp24, mmp25, mpdz, mpp1, mpp4, mpp7, mrc1, mrc2, msr1, mx1, mycbp2, myd88, myo1a, myo1c, myo1d, myo1e, myo1e.2, myo1f, myo1h,
myo6, myot, nalf1, nalf2, nectin1l1, nectin1l2, nectin1l2.2, nectin1l2.3, nectin2, nectin3, neo1, neurl3, nexn, ninj1, ninj2, nox5, npc1, npc1l1, nphs1, npr1, npy2rl, nrp1, nrp2, nrros, nrxn1,
nrxn2, nrxn3, nt5e, opn1lw, opn1sw, opn1sw2, opn4b, opn6a, opn7a, opn7b, opn8, opnpl [provisonal], opnpp, opnpt, or52m1, osbp, osbp2, osbpl1a, osbpl2, oscp1, pacsin2, pals2, paqr8, parm1, patj,
pdzd7, phex, pigr, pik3c2b, pik3c2g, pik3ca, pik3cb, pip4k2b, pip4p1, pip4p2, pip5k1b, pip5k1c, pip5kl1, pirt, pkd1l1, pkp2, pkp3, pkp4, pla2r1, plcd1, plcd3, plcd4, pld1, pld2, plek,
plekhg5, plpp3, plppr3, plscr1, plscr2, plscr3, plscr4, plscr5, plxnc1, pmel, prex2, prlhr, prmt8, prph, prrt2, prss12, prss27.3 (prov), prss29, prss36, prss8, prtg, pstpip2, ptch1, ptch2, ptchd1,
pten, ptk6, ptpn5, ptpro, ptprr, rab12, rab20, rab27a, rab27b, rab37, rab3gap2, rab40b, rab40c, rab8a, rab8b, rac2, rac3, ralgds, rap1a, rap1gap2, rap2a, rap2b, rap2c, rapgef1, rapgef3,
rapgef4, rapgef5, rapgefl1, rapsn, rasgef1a, rasgef1b, rasgrf1, rasgrf2, rasgrp3, rasgrp4, rbp, rem1, reps1, reps2, rgl2, rgl3, rgr, rgs12, rgs14, rgs9, rhbdf1, rheb, rhebl1, rho, rhobtb1,
rhobtb2, rhog, rhog2, ric8b, rnd3, ros1, rrh, rtbdn, ryk, samd8, scarb2, schip1, scn2b, scn4b, scnn1b, scnn1g, scnn1gl, selplg, sema3a, sema3b, sema3c, sema3d, sema3e, sema3f, sema3fl,
sema4b, sema4c, sema5b, sema6c, sema6d, sema7a, senp5, sgms1, sgms2, sh2b1, sh2b2, sh2b3, sh3bp1, sh3d19, shc1, shc2, shc3, shc4, sidt1, sidt2, sigirr, siglec1, siglec15l, siglecl1, siglecl2,
sipa1l3, skap2, sla, sla2, slc10a2, slc10a3, slc10a6, slc11a1, slc11a2, slc13a1, slc13a2, slc13a3, slc13a4, slc13a4l, slc13a5, slc15a1, slc15a2, slc16a1, slc16a1-like, slc16a10, slc16a2, slc16a5, slc16a7, slc1a1, slc1a2,
slc1a4, slc1a6, slc1a7, slc22a13, slc22a15, slc22a15.2, slc22a16, slc22a2, slc22a20, slc22a23, slc22a31, slc22a4, slc22a5, slc22a6, slc22a8, slc22a8l, slc24a2, slc26a1, slc26a10, slc26a11, slc26a2, slc26a2.2, slc26a3, slc26a3.2, slc26a4.3,
slc26a4l, slc26a5, slc26a6, slc26a7, slc27a4, slc29a1, slc29a2, slc29a3, slc2a2, slc2a7, slc2a9, slc2a9l, slc30a2, slc30a4, slc31a1, slc31a2, slc38a1, slc38a3, slc38a4, slc38a5, slc38a9, slc39a1, slc39a10, slc39a12, slc39a1l,
slc39a2, slc39a3, slc39a4, slc39a5, slc39a8, slc41a1, slc41a3, slc46a1, slc48a1, slc4a1, slc4a11, slc4a4, slc4a5, slc51a, slc5a1, slc5a10, slc5a11, slc5a12, slc5a7, slc5a7-like.2, slc5a8, slc5a9, slc6a11, slc6a14, slc6a14.2,
slc6a16, slc6a19, slc6a5, slc6a7, slc6a7l, slc6a8, slc6a8l, slc7a14, slc7a15, slc7a8, slc7a9, slc9a2, slc9a3, slc9a8, slitrk6, smim1, snap23, snap29, snx18, snx33, snx4, snx9, sorbs1, sorbs2, sorbs3,
sos1, sos2, spart, sphk1, sphk2, spint1, sptan1, sptb, sptbn2, sptbn4, sptbn5, srms.2, stau1, steap1, steap3, steap4, steap4.2, stim1, stim2, stx1b, stx2, stx4, stxbp1, stxbp2, stxbp3,
styk1, susd2, susd3, syt1, syt10, syt11, syt12, syt13, syt15, syt17, syt2, syt3, syt4, syt5, syt6, syt7, syt8, syt9, sytl4, sytl5, tcirg1, tec, tenm2, tgfbr2l, tiam1,
tlcd2, tlr1, tlr13, tlr14.2, tlr14.3, tlr2, tlr21, tlr22, tlr5, tlr6, tlr7, tlr8, tlr9, tm7sf3, tmeff1, tmem100, tmem116, tmem119, tmem123, tmem130, tmem131l, tmem150c, tmem170b, tmem198l, tmem233,
tmem30a, tmem30b, tmem63a, tmem63b, tmem63c, tmem88, tmtopn2, tmtopnb, tmtops, tnfrsf19, tnfrsf21, tnfrsf25, tnk2l, tnks2, tpbg, tpbgl, tpra1, tpsg1, trdn, trhr3, trim23, trpc2, trpm3, trpm4, trpm8,
trpv1, tspan1, tspan16, tspan18, tspan2, tspan3, tspan4, tspan4l, tspan6, tspan7, tspan9, ugt2b4, unc13a, unc13b, unc13c, upk3a, ush1c, vamp1, vamp2, vamp3, vamp8, vangl1, vapb, vav3, vim,
vldlr, vsig10, vsig10l2, vsir, wasl, whrn, wipf3, XB1010847 [provisional], XB5727110, XB5797209, XB5822256, XB5826631, XB5867320, XB5918805, XB5961369, XB5961956, XB5962511, XB5993457, XB982628, XB990428, XB990656, XB994119, XB994602, xilr1, xilr2,
xilr4, xkr7, zbtb40, zfp91, znf385b, znf534

Genes annotated directly: colocalizes with, IBA (4):
bcar1, cass4, efs, nedd9

Shown not to apply (1):
- mcoln2 : is active in, IBA

GO term: plasma membrane
The membrane surrounding a cell that separates the cell from its external environment. It consists of a phospholipid bilayer and associated proteins.
Identifier: GO:0005886
Synonyms: cell membrane; cellular membrane; cytoplasmic membrane; plasmalemma
Parent terms: is a membrane; part of cell periphery
Child terms with annotated genes: cornified envelope (2); immunological synapse (4); phagocytic cup (7); external side of plasma membrane (188); cytoplasmic side of plasma membrane (64); lateral plasma membrane (8); extrinsic component of plasma membrane (71); leading edge membrane (61); growth cone membrane (5); sarcolemma (63); cell body membrane (8); tetraspanin-enriched microdomain (1); sperm plasma membrane (1); plasma membrane region (603); plasma membrane protein complex (357); apical plasma membrane urothelial plaque (1)
